transcription initiation at RNA polymerase I promoter
Aspergillus nidulans FGSC A4, Gene Ontology annotations

A transcription initiation process that takes place at a RNA polymerase I gene promoter. Ribosomal RNAs (rRNA) genes are transcribed by RNA polymerase I.

Identifier: GO:0006361
Synonyms: transcription initiation from Pol I promoter; transcription initiation from RNA polymerase I promoter
Parent terms: is a DNA-templated transcription initiation; part of transcription by RNA polymerase I
Child terms with annotated genes: RNA polymerase I preinitiation complex assembly (3)
Aspect: biological process
Evidence codes: IBA biological aspect of ancestor; IEA electronic annotation

Genes annotated directly (4):
- ANIA_00360 (SWIB/MDM2 domain protein): involved in, IBA
- ANIA_06706 (uncharacterized protein): involved in, IBA
- ANIA_00312 (rDNA-binding RNA polymerase I transcriptional factor): involved in, IBA; IEA
- ANIA_05921 (uncharacterized protein): involved in, IBA; IEA

Genes annotated directly: involved in, IEA (8):
- ANIA_00192 (DNA-directed RNA polymerase core subunit RPB8)
- ANIA_00752 (DNA-directed RNA polymerase core subunit RPB5)
- ANIA_02415 (DNA-directed RNA polymerase core subunit RPC40)
- ANIA_03933 (DNA-directed RNA polymerase I core subunit RPA135)
- ANIA_06558 (DNA-directed RNA polymerase core subunit RPC19)
- ANIA_09102 (DNA-directed RNA polymerase I subunit RPA43)
- ANIA_10970 (DNA-directed RNA polymerase I core subunit RPA12)
- ANIA_11183 (DNA-directed RNA polymerase core subunit RPB10)

Further genes annotated to more specific terms (2):
ANIA_02283 ANIA_10501
